PRDM2 (PR/SET domain 2)
Homo sapiens, ChEA3 tissue library, adipose

Content: genes co-expressed with the factor in samples of this tissue

Co-expressed genes (300):
BPTF, KMT2A, NHSL2, RUNX1T1, KAT6B, YLPM1, SPEN, EP300, NCOA6, GATAD2B, SPDYE16, RP11-274B21.1, NUP214, BOD1L1, TJP1, ANKRD36B, HYPK, ERC1, PEAK1, KIAA1328, CNOT4, NBPF9, UBN2, WNK1, CREBBP,
CDC42BPA, PHACTR4, ABI2, PRRC2C, ZFHX4, KMT2E, FAM241A, GPATCH8, GOLGB1, RPAP2, FBXL20, ATF7, MPV17L, CFLAR, RBM28, NOPCHAP1, KANSL1, CCDC30, CLASP1, MIPOL1, BAZ2B, ZC3H13, ATXN2, SCAF4, CYP3A5,
BLOC1S6, GTF2IP12, NCOA1, HIVEP1, USF3, ANKRD36BP2, FAM228B, NIPBL, MTCL2, VPS13B, CBFA2T2, PGM5P2, BRD10, SCAND2P, CLIP1, CYB5R5, FAM193A, AGO3, MBD5, ABCC9, ADAMTSL3, FRK, PATE4, GABPB2, AFF1,
ZNF493, UTRN, KCNB1, C4BPB, KMT2C, MLLT10, RASEF, ZNF814, DPY19L2P2, SLFN12L, GALR1, GOLGA8R, OLA1P3, REL, EPB41L4A, MTRFR, CCDC122, ZNF532, TTC34, PCM1, MDM4, GTF2IP20, ATXN3, C2CD3, AC008072.1,
NPIPB4, ARHGEF9, HELB, MRNIP, RP11-325O24.5, SRCAP, SETD5, MPHOSPH8, ZNF519, ASH1L, SPDYE2, NEDD4, WHAMMP3, MYCBP2, RP11-455G16.1, ATP10B, TMEM106A, HECTD4, DIP2C-AS1, NFIA, ZNF793, KYNU, ZSCAN30, ODF2L, ZNF670-ZNF695,
TMEM45A, CCDC125, SHPRH, TBC1D8B, MAML3, ZNF713, ZNF445, ALMS1, PCDHB11, SYNRG, MAML2, SRRM1, SPEF2, SPINK9, CFAP251, WDPCP, TREH, PCDHA4, INTU, AKR1B15, ZKSCAN3, PDE6A, TUT4, DYNC2I1, PCDHB13,
RP11-124L9.2, SRRM2, KIAA2012, TEX9, SOX5, MYORG, PTPN3, LINC02898, KMT2D, SFT2D2, ZNF264, KPNA5, PHF21A, UNC80, GADL1, ZC3H6, ATP9B, EYS, FSIP2, HIPK2, ZNF585B, ZNF587, NSRP1, AAK1, HTN1,
POTEC, TCEANC2, SIN3A, KCNC4, FGF13, LTO1, ADGRF1, AC073333.1, GLB1L3, AL023806.1, PHF3, INO80C, ACKR2, STK33, RDH16, ZNF665, ACSM2A, HYKK, TCAF2, AC090094.1, SULT1B1, CTD-2311M21.2, CBX5, ASTN2, WTIP,
RP11-153M7.3, ZHX2, ALG11, ARHGAP26, ZC3H11D, AK9, HTRA4, DCDC1, SPDYE5, RNFT2, RP5-1063M23.3, OR7D2, SPDYE3, KIF6, ZNF7, R3HDM1, ZNF675, HTN3, CENPC, ANKRD20A19P, SBF2, ZNF660, BDP1, ZNF142, KAT6A,
KCNV1, FAM47E, CHD6, SLC27A5, IGSF10, ZNF609, C12orf76, NRDE2, EFHC1, EP400P1, RP11-10O17.1, ASB3, TPR, ERVFRD-1, LRRC37A3, RSF1, RP11-551L14.4, OFD1P17, NCBP3, C5AR2, ZNF347, MRTFB, C12orf60, ZNF470, MORC4,
PER2, MCF2L2, ZC3H12D, MYLK3, AL023875.1, SLC35E3, DIAPH2, NFAT5, PPP5D1P, NHS, CLNK, SSBP2, LRIG2, SACK1F, KLRD1, PSG2, CAPS2, AC156455.2, RP11-526A4.1, RPS6KA5, CSPG4P12, FTO, OPRD1, GPR82, RP11-619A10.1,
ZFPM2, ZNF471, LRRFIP1P1, ZNF141, CCDC144BP, CCL28, RPL21P135, SMARCA2, CTCFL, AKAP9, CNKSR3, SLC6A20, STAG3L3, ZNF431, SSTR2, ZNF571, CCDC144A, CYB5R4, ZFP42, HSD17B2, C4orf36, TMEM236, NSD3, ZNF91, DMD
